Set: endocytic recycling (GO:0032456)
Species: Caenorhabditis elegans
Database: WormEnrichr library Coexpression Predicted GO Biological Process 2018
Set type: genes predicted for the term from their co-expression with genes already linked to it

Genes (139):
sax-1, magi-1, klf-1, C18B2.4, tbh-1, nekl-2, cyp-35B1, swt-1, gon-2, hzl-1, ced-1, parg-2, ftn-1, emb-30, fat-2, cyp-34A5, unc-60, rab-33, C32D5.11, rrf-2, max-2, pyp-1, pigt-1, nhx-4, rab-11.1,
ikke-1, yap-1, cup-16, pry-1, ncl-1, D2030.2, unc-94, cyp-35B2, scrm-1, clp-4, rab-5, gob-1, lec-8, daz-1, pmk-3, abf-2, F19C7.2, F54D1.6, cdk-12, ddl-2, klc-2, unc-34, syx-2, tag-196, acy-4,
cit-1.2, sulp-8, rga-1, zip-2, clr-1, lat-1, piki-1, R11F4.1, fos-1, ulp-4, let-526, F56D2.5, plin-1, skn-1, R07E3.4, lin-59, pqm-1, alh-8, ttm-2, lip-1, slfl-5, exc-5, asp-6, zfp-1, sorf-2,
ipla-2, etr-1, ppm-2, ncr-1, Y32F6A.5, lgmn-1, lin-45, ikb-1, eol-1, acl-12, cebp-1, rin-1, tli-1, let-23, bar-1, sek-1, vhp-1, mlk-1, cyld-1, sqst-1, swt-6, ark-1, lev-8, catp-1, F18H3.4,
hch-1, sulp-4, mab-31, aex-1, aak-1, daf-16, nipi-3, slc-17.4, psd-1, unc-16, lpin-1, hipr-1, rab-7, pgp-11, fbxl-1, siah-1, prx-13, tat-1, nhr-49, kgb-2, lfe-2, cyp-33C7, egl-27, nhr-3, unc-57,
lys-7, pms-2, cyp-34A9, toca-1, lem-3, nud-2, sma-4, Y82E9BR.14, egl-44, F09G2.1, ubc-20, nas-5, Y51B9A.9, gid-2
